# Li-Fraumeni syndrome 2

Organism: Homo sapiens
Source: Rat Genome Database disease ontology annotations
Evidence codes: EXP inferred from experiment; IAGP association of genotype and phenotype

A Li-Fraumeni syndrome that has material basis in heterozygous mutation in the CHEK2 gene on chromosome 22q12.1.

Genes annotated directly (1):
- CHEK2 (checkpoint kinase 2): EXP from CTD; IAGP from ClinVar; IAGP from OMIM; 22 more

Identifier: DOID:0111504
Synonyms: cancer predisposition syndrome, CHEK2-related; LFS2; TPDS4; tumor predisposition syndrome 4; tumor predisposition syndrome 4, breast/prostate/colorectal
Parent terms: is a Li-Fraumeni syndrome; is a Tumor Predisposition Syndrome
